Lymphocyte cells, Prostate
Mus musculus, singleCellBase

Subtypes: Lymphocytes
Papers: Single-cell transcriptomics identifies a distinct luminal progenitor cell type in distal prostate invagination tips
Tissue: Prostate

Markers, PMID 32807988 (2):
Ly6c2 Mzb1
